Organism: Caenorhabditis elegans
Source: WormBase phenotype annotations

Genes whose perturbation gives this phenotype (1):
- che-12 (Crescerin-like protein che-12): (allele) WB:WBVar00144323

Phenotype: sheath cell secretion failure
The regulated release of materials by sheath cells is disrupted.
Identifier: WBPhenotype:0000260
Parent terms: is a sheath cell secretion variant
